Organism: Xenopus laevis
Source: Gene Ontology annotations
Aspect: biological process
Evidence codes: IEA electronic annotation

Genes annotated directly (2):
- pax6.S (paired box 6 S homeolog): acts upstream of or within, IEA
- pax6.L (paired box 6 L homeolog): acts upstream of or within, IEA

GO term: pancreatic A cell development
The process whose specific outcome is the progression of a pancreatic A cell over time, from its formation to the mature structure. A pancreatic A cell is a cell in the pancreas that secretes glucagon.
Identifier: GO:0003322
Synonyms: pancreatic alpha cell development
Parent terms: is a epithelial cell development; part of pancreatic A cell differentiation
